microRNA set: Astrocytes
Species: Homo sapiens
Database: miEAA, miRWalk Organs mature

microRNAs (3):
hsa-miR-34a-5p, hsa-miR-326, hsa-miR-125b-5p
